cellular response to L-leucine
Bos taurus, Gene Ontology annotations

Any process that results in a change in state or activity of a cell (in terms of movement, secretion, enzyme production, gene expression, etc.) as a result of a L-leucine stimulus.

Identifier: GO:0071233
Parent terms: is a response to L-leucine; is a cellular response to amino acid stimulus; is a cellular response to nitrogen compound; is a cellular response to oxygen-containing compound
Aspect: biological process
Evidence codes: IBA biological aspect of ancestor; IEA electronic annotation

Genes annotated directly (2):
- SESN2 (sestrin 2): involved in, IBA
- SESN3 (sestrin 3): involved in, IBA

Genes annotated directly: involved in, IEA (7):
EP300, LARS1, MTOR, RPTOR, RRAGD, STAMBPL1, UBR1
